# asparagine transport

Organism: Xenopus laevis
Source: Gene Ontology annotations
Aspect: biological process
Evidence codes: ISS sequence or structural similarity

The directed movement of asparagine, alpha-aminosuccinamic acid, into, out of or within a cell, or between cells, by means of some agent such as a transporter or pore.

Genes annotated directly (1):
- slc38a7.L (solute carrier family 38 member 7 L homeolog): acts upstream of or within, ISS

Identifier: GO:0006867
Parent terms: is a neutral amino acid transport; is a carboxylic acid transport; is a nitrogen compound transport
